PMC2866657-pone.0010547.s003.xls-ERG corr-Genes Correlated Anticorrelated To ERG ERG
Homo sapiens, Enrichr library Rummagene transcription factors

Study: PMC2866657
Set type: gene sets mined from supplementary tables of open-access papers
Resource: https://rummagene.com/

Genes (414):
ABAT ACP3 ACSL1 ACSL5 ACSM1 ADAM2 ADCY2 ADD3 ADGRF1 ADH5 ADI1 AGR2 AGR3 AKTIP ALDH2 ALDH3A2 AMACR AMELX AMELY ANG ANKH ANO4 ANPEP ANTXR2 ANXA2
ANXA2P2 APCDD1 APOC1 APOL1 APOL2 APOL3 APOL4 AQP3 ARG2 ARHGDIB ARMCX1 ATP8B4 AUTS2 AXIN2 AZGP1 B3GAT1 BARD1 BASP1 BCAS1 BCL3 BEX1 BEX2 BIRC3 BMPR1A C4A
C4B C4B_2 CA12 CACNA1D CALD1 CALM1 CALML3 CARD9 CAV2 CBLC CBR3 CBR4 CC2D1A CCDC74A CCDC74B CCDC82 CCK CD36 CDCA2 CEP170 CEP19 CFAP300 CFL2 CGREF1 CIB4
CLDN1 CLDN7 CMBL CNTNAP2 COL10A1 COL9A2 COMP CPE CPM CPQ CRIM1 CRISP3 CRISPLD2 CROT CSRP2 CXCL10 CXCL11 CXCL12 CXCL14 CXXC4 CYP51A1 DAPK1 DBI DENR DMKN
DNAJC10 DNASE2B DNER DPT DPYS DUS1L EDN3 EFNA1 EFS EHHADH EIF4B EIF4EBP1 ELF3 ELOVL4 ENPP3 ENTREP1 EPCAM EPHA7 ERG ESRRA ETV1 EZH2 F5 F7 FADS1
FAM177A1 FAM3D FAM43A FDFT1 FNDC4 FOSB FOXD1 FZD4 FZD8 GABARAPL1 GABARAPL3 GAL GALNT7 GASK1A GASK1B GAST GCLC GCNT1 GCNT2 GGH GGT1 GGT2P GGT3P GGTLC1 GGTLC2
GGTLC3 GLIPR2 GLMP GLUD1 GLUD2 GNG4 GNL3 GNPTAB GOLM2 GPC1 GPD1L GPM6B GPX3 GRB14 GREB1 GSTM3 GSTT1 GTF3C6 H2AC4 H2AC8 HACD1 HES1 HEYL HIGD1A HLA-DMB
HMGCS1 HMGN2 HMGN5 HPN HPS1 HS6ST2 HSD17B11 HSPB1 ICAM1 IDO1 IFNG IFNLR1 IGLL1 IGLL5 IL20RB INHBA INSIG1 INSM1 IRF2BP2 IRS1 ITGBL1 ITM2A ITPR3 JMY KCNC1
KCNH8 KCNN4 KCTD14 KCTD9 KHDRBS3 KIF16B KLF2 KMT2C LAD1 LAMC2 LAMP5 LARP1B LCORL LFNG LPXN LSAMP LSS LYSET MAF MAGI2 MAP4K3 MAPK10 MAPK4 MARCKSL1 MAVS
MED21 MEIS1 MELK MESP1 MGST1 MGST3 MICAL2 MKI67 MLLT10 MPPED2 MRPS23 MT1X MT2A MTDH MTMR4 MTMR9 MUC1 MYL6 MYO6 NCOA4 NCR1 NEFH NEK3 NEK7 NET1
NEU1 NFE2L3 NFKBIL1 NKX2-2 NOP16 NOX4 NPNT OGDHL OGT OPHN1 P2RY1 P3H2 PAK1 PAQR3 PAQR6 PARG PAX3 PCDHB10 PCDHB9 PCMT1 PDE11A PEG10 PGAM1 PGAM4 PHGDH
PIGH PIM1 PIM3 PITPNB PKHD1L1 PLA1A PLA2G7 PLAT PLD5 PLEKHB1 PLPBP PMM2 PPP1R12A PPP1R1B PPP1R3B PRG4 PRIM2 PRKAR1A PRKAR2B PRSS23 PSMC2 PTN PTP4A2 PTPRM PXMP2
PYCR1 PYGL R3HCC1L RAB27A RAB2A RANBP3L RASSF7 RBL2 RBP7 RCAN3 RCC1 REXO2 RGS10 RHOQ RLN1 RLN2 RNASE4 RNF128 RNF24 ROBO1 RPE65 RPF2 RPL22L1 RPL29 RPL36
RSRP1 RXRA SACM1L SDK1 SELENOP SENP7 SFRP4 SGCB SIM2 SLC14A1 SLC16A5 SLC16A9 SLC22A17 SLC22A23 SLC25A37 SLC25A4 SLC2A5 SLC39A10 SLC43A1 SLC5A8 SLC66A3 SLC9A9 SLCO1B1 SLCO1B3 SLCO1B7
SLMAP SMAD4 SMOC2 SMOX SMPD3 SNAI2 SNCA SNTB2 SPTBN1 SRD5A2 SRR STEAP4 SULT2B1 SVIL SYNM TAF1D TBX1 TCIM TDO2 TEAD4 TESC TESMIN TGFBR3 THSD1 TIMM13
TLE2 TMBIM1 TMC5 TMEM132A TMEM14A TMEM178A TMEM45B TMEM59 TMTC4 TNFAIP8 TNPO3 TOGARAM1 TOX3 TPMT TRIM23 TRIM34 TRPM4 TSC22D3 TTLL5 TXNRD1 TYROBP UAP1 UBE2E3 UBE2Q2 UCK2
UCN UGGT1 USP33 VASN VGLL3 VSTM2L WIF1 XPNPEP1 YES1 ZC3H7B ZFP90 ZNF511 ZNF532 ZNF692
